Gene list: Cellular Response to Vascular Endothelial Growth Factor Stimulus (GO:0035924)
Species: Homo sapiens
Database: Enrichr library GO Biological Process 2026
Set type: genes annotated to a Gene Ontology biological process
Resource: http://www.geneontology.org/

Genes (37):
ANXA1 DAB2IP DLL4 EGR3 ERN1 FLT1 FLT4 FOXC1 GAB1 GAS1 HSPB1 ITGB1BP1 KDR MAP2K3 MAPK14 MAPKAPK2 MT1G MYO1C NOTCH1 NR4A1 NRP1 NUS1 PGF PIK3CA PIK3CD
PRKD1 PRKD2 RAMP2 RELA SEMA6A SPHK1 SPRY2 VEGFA VEGFB VEGFC VEGFD XBP1
